Organism: Homo sapiens
Source: Enrichr library DepMap WG CRISPR Screens Broad CellLines 2019
Set type: genes whose CRISPR knockout reduces the fitness of a cancer cell line
Resource: https://depmap.org/

Genes (372):
ABCG1 ABT1 ACSL3 ACTR3 ADAR ADAT3 ALG5 ANKRD17 ANKRD31 ANKS6 APC ARHGAP23 ARHGAP29 ARHGEF7 ARID3A ARMC5 ARPC2 ASCL5 ASF1A ATP5F1A ATP5MG ATP5PB ATP5PF ATXN10 BAMBI
BCAN BOLA2 BRAP BRAT1 BTF3 C16orf86 C19orf25 CAMLG CAND1 CARM1 CARS2 CASC3 CBLN1 CCDC12 CCDC78 CCL21 CD1D CD2BP2 CDC42SE1 CDK12 CDK13 CDK4 CDKL2 CDS2 CERT1
CLK2 CLUH CNOT11 COA3 COA5 COA6 COG7 COPS9 COQ5 COQ6 COQ7 COX10 COX11 COX19 COX4I1 COX6A1 CS CUL7 CYP4F11 CYP4F2 DARS2 DAZAP1 DCAF6 DCPS DDN
DDX28 DERL2 DGCR8 DHRS7B DHX30 DHX38 DMAC1 DMRTA2 DNAJA1 DNMT1 DPF2 DPH1 DPH2 DPH5 DPH7 DROSHA DUSP1 E2F3 EAPP EED EGFR EHMT2 EIF4EBP1 EIF5AL1 ENSA
EP300 EPC2 ERCC4 FAM219A FBXO11 FCGR1BP FIS1 FOXD3 FOXK1 FOXL2 FOXRED1 FSAF1 GADD45GIP1 GATB GATC GET4 GGT1 GPHRA GPI GPR45 GTF2F1 GTF2H2 GTF3C3 GTPBP10 GTPBP8
H2AJ H2BC10 H2BC15 H2BC18 H2BC21 H3-5 H3C11 HAX1 HJV HNF1A HNF1B HNRNPA0 HS6ST1 HTRA2 IBA57 ICMT IGSF3 IKBKB INO80E INTS12 ITGA4 KCTD10 KDSR KLF7 KMT2D
KRT18 LCE1E LIG3 LSM10 MACIR MALSU1 MATR3 MBNL1 MEN1 MEPE MEX3A MGA MGAT1 MRGPRX1 MRM2 MRM3 MRPL1 MRPL22 MRPL23 MRPL24 MRPL30 MRPL37 MRPL44 MRPL46 MRPL47
MRPL48 MRPL51 MRPL58 MRPS15 MRPS17 MRPS18C MRPS2 MRPS28 MRPS30 MT2A MTERF3 MTERF4 MTG1 MTRNR2L1 MXRA7 NBPF15 NCOA4 NCOA5 NDUFA10 NDUFA9 NDUFAF1 NDUFAF7 NDUFB2 NDUFB3 NDUFB5
NDUFB7 NDUFB9 NDUFC1 NDUFC2 NDUFS1 NDUFS3 NDUFS7 NDUFS8 NDUFV2 NEK2 NF2 NGDN NGRN NIPBL NOA1 NPIPA5 NPIPB6 NRDC NSD1 NSUN4 NUFIP1 ONECUT1 OPA1 OR10H1 OR10H5
OR2A1 OR51I2 OSBP OXA1L PALB2 PARN PDE12 PDLIM7 PEX1 PEX11B PEX6 PHKG1 PI4KB PIGO PIP5K1A PITPNB PMM2 POLE3 POLG POMK PPIAL4D PPIAL4G PPP1R14B PRODH PSME2
PTAR1 PTCD1 PTDSS1 PTGER3 PTP4A1 PYURF RAB11FIP4 RAD1 RAD54L2 RASA4 RBFA RBM23 RBM4 RC3H1 RELA RFFL RHEB RIF1 RITA1 RNASEH2A RNF31 RNH1 RPE65 RPL13A RPL26L1
RPUSD3 RPUSD4 SAP130 SCO1 SDF2L1 SHC1 SLAMF9 SLC16A1 SLC1A6 SLC25A19 SLC25A28 SLC31A1 SLC35G3 SLC35G6 SLC39A10 SMARCA2 SMG8 SMUG1 SNAP29 SNRPB2 SOS1 SP2 SPDYE1 SPG21 SPNS1
ST20 STT3B SUDS3 SUZ12 SYT11 TADA1 TAF1A TAF4 TAF5L TAF6L TBC1D28 TBC1D3F TEPSIN TFPT THUMPD1 TIGD1 TIMMDC1 TIPRL TMED10 TMED5 TMEM167A TMEM41B TOMM70 TOX4 TRAF2
TRIM49C TRIP13 TRIT1 TRMT10C TRMT6 TRMT61A TRUB2 TTC14 TUFM TWF1 TXN2 TYMS UCHL5 UQCC1 UQCR10 USE1 USH1G USP18 UXS1 VCPIP1 VOPP1 VPS16 VPS26A VPS37C VPS39
VPS72 WARS2 WBP4 WFIKKN2 XRCC1 YJEFN3 YPEL1 ZBTB7A ZC3H11A ZC3H13 ZC3H4 ZFR ZNF100 ZNF133 ZNF318 ZNF335 ZNF622 ZNF638 ZNF658 ZNF714 ZNF728 ZNF98

Set: PLC/PRF/5
